# Regulation of KIT signaling

Organism: Homo sapiens
Source: Harmonizome dataset Reactome Pathways 2024
Set type: pathway
Association: protein-pathway associations from curated pathways
Measurement: association by literature curation

Genes (16):
CBL, FYN, GRB2, KIT, KITLG, LCK, LYN, PRKCA, PTPN6, SH2B2, SH2B3, SOCS1, SOCS6, SOS1, SRC, YES1

Link: https://reactome.org/PathwayBrowser/#/R-HSA-1433559
